PMC12082684-NIHMS2076719-supplement-6.xlsx-HAND1_peaks-Entrez_ID_HAND1
Homo sapiens, Harmonizome dataset Rummagene Transcription Factor Associations 2026

Study: PMC12082684
Set type: transcription factor
Association: gene-transcription factor associations from automated text-mining of biomedical literature
Measurement: association by text-mining

Genes (19):
- ACTC1 (actin alpha cardiac muscle 1)
- ADCY10 (adenylate cyclase 10)
- ANKS1A (ankyrin repeat and sterile alpha motif domain containing 1A)
- C1orf115 (chromosome 1 open reading frame 115)
- CNTNAP2 (contactin associated protein 2)
- DHRS7B (dehydrogenase/reductase 7B)
- ERVH48-1 (endogenous retrovirus group 48 member 1, envelope)
- FUT8 (fucosyltransferase 8)
- HTR1E (5-hydroxytryptamine receptor 1E)
- OR2B11 (olfactory receptor family 2 subfamily B member 11)
- OR5H1 (olfactory receptor family 5 subfamily H member 1)
- P2RY6 (pyrimidinergic receptor P2Y6)
- POLD3 (DNA polymerase delta 3, accessory subunit)
- PTCHD1 (patched domain containing 1)
- RAB11A (RAB11A, member RAS oncogene family)
- SAMD3 (sterile alpha motif domain containing 3)
- VIPR2 (vasoactive intestinal peptide receptor 2)
- ZNF626 (zinc finger protein 626)
- ZNF83 (zinc finger protein 83)
